familial multiple nevi flammei
Saccharomyces cerevisiae S288C, Alliance of Genome Resources disease annotations

A capillary disease characterized by dark red to purple, nonelevated, sharply circumscribed patches which blanch on pressure with a glass, do not spontaneously regress, and have normal rates endothelial cell turnover.

Identifier: DOID:0111529
Synonyms: capillary malformations; CMAL; CMC; Congenital Capillary Malformations; congenital capillary malformations, 1; familial multiple port-wine stains
Parent terms: is a capillary disease; is a Port-Wine Stain; is a Vascular Malformations
Evidence codes: IEA electronic annotation

Associated genes (2):
- GPA2 (guanine nucleotide-binding protein subunit alpha): implicated via orthology, IEA based on GNAQ (Hsa)
- GPA1 (guanine nucleotide-binding protein subunit alpha): implicated via orthology, IEA based on GNAQ (Hsa)
